# PMC7804955-41467 2020 20527 MOESM6 ESM.xlsx-Sheet1-Supplementary Data 2 Mass Spectrometry Identification Of Proteins Pulled Down By circNDUFB2 Sense Probe

Organism: Homo sapiens
Source: Enrichr library Rummagene signatures
Set type: gene sets mined from supplementary tables of open-access papers
Resource: https://rummagene.com/

Labelled down (159):
AATF ABCG2 ABT1 ACO2 ACTL6A ACTN1 ACTR3 AK1 ALDOC APRT ARGLU1 ARPC2 ATP1A3 ATP5PB AURKB B4GALT1 BLVRB CA3 CACNB4 CBX3 CCDC124 CCT7 CD44 CERS5 CFL1
CHRAC1 CKB CKM CLIC1 CORO1B CPSF3 CRNKL1 CTDSPL2 DDX10 DDX56 DES DIMT1 DNA2 DPYSL2 EIF3E ENO2 EXOSC1 EXOSC7 EXOSC8 EXOSC9 FBXO11 FCF1 FKBP1A FKBP1C FLOT1
FLOT2 GLUL GNB1 GSTM3 H1-0 H2AZ1 HECTD3 HMG20A HMGB1 HMGB3 IDH1 IGF2BP1 IGF2BP2 IGF2BP3 KIF2C LAP3 LCA5L LSM4 LYAR MACROH2A2 MAGEA10 MAGEA11 MAGEA3 MAGEA4 MAGEA6
MAGEA8 MAGEA9 MAGEA9B MAGT1 MATR3 MDH2 MEIOB METAP1 MPHOSPH6 MPRIP MTA1 MYL1 MYL6 MYO1B NCAM1 NFIA NGDN NHP2 NLE1 NOC2L NOL9 NOP14 NOP56 NSF PAK1IP1
PARN PARP2 PCBP3 PDF PEBP1 PFKP PGK1 PHB2 PHGDH PITRM1 PKP1 PNKP POLR1E POLR2B POLR2C POLR2E PPP1CC PPP3CB PRPF31 PSMD2 QPCTL RAB3C RANGAP1 RAP1B RAP1BL
RAVER1 RBM45 REXO4 RIF1 RPL23A RPL6 RPL9 SEC13 SFN SKIC2 SKIC3 SKIC8 SLC25A12 SMC3 SRSF8 SSB SSR4 STXBP1 SUPT6H TBCB TBP THOC6 TIA1 TPM4 TRIM25
TUBA4A UTP25 UTP3 VRK1 WDR74 WRN XRN2 YES1 YWHAE

Study: PMC7804955
